Rela (Rela proto-oncogene, NFKB subunit) (part 3 of 7)
Mus musculus, UniBind robust binding sites

Method: ChIP-seq peaks with a well-placed motif match, within 1000 bases of a transcription start site; from most of the collection's experiments

Genes with a site, most supported first, continued:
Lbx1, Pprc1, Cacul1, ENSMUSG00000092655, Sephs1, 8030442B05Rik, Gm38383, Paxx, Gm13470, Cdca7, Dusp19, Commd9, Rpusd2, Ehd4, Sqor, Zc3h8, Il1a, Sirpa, Pank2, AU019990, Norad, Tti1, Rprd1b, Acot8, Zswim3,
Adrm1, Ogfr, Rtel1, Impa1, Ythdf3, Skil, Lhfpl6, Gm42901, Gpatch4, Mex3a, Clk2, Zfp687, H2ac21, Gm15986, Magi3, Lrig2, ENSMUSG00000105659, Psma5, ENSMUSG00000085102, Dnai1, Tomm5, Slc25a51, Ift74, Kif2c, Stk40,
Eva1b, Adprs, Rsrp1, Rcc2, H6pd, Rer1, Morn1, Ski, Tmem240, 1500002C15Rik, ENSMUSG00000105987, Maea, Rnf4, Zcchc4, Rhoh, Gm42569, Cnot6l, ENSMUSG00000087611, Slc10a6, Gm42596, Mmab, Mvk, Rnf10, Slc8b1, Adam1a,
Gm42878, Slc15a4, Gm43474, Mir8116, Ufsp1, Zfp113, Dnaaf5, ENSMUSG00000086873, ENSMUSG00000064694, ENSMUSG00000108207, Rpa3, Gm45062, Fmc1, Hoxa1, Hotairm1, ENSMUSG00000098537, Gm15573, Smarcad1, E230016M11Rik, Kbtbd12, Ccdc174, Gm44712, Emc3, Fancd2, Vhl,
Snora7a, Cdca3, Usp5, Clec2d, Stk38l, ENSMUSG00000108761, Rdh13, Ppp1r12c, Kmt5c, Gm24537, Zfp667, Mypop, Opa3, Rabac1, Gsk3a, Gm44702, Zfp27, Kmt2b, Garre1, 2610021A01Rik, Sphk2, Wdr73, Ctr9, Rps15a, Nupr1,
Coro1a, Zfp747, Srcap, 1700008J07Rik, Gm35147, Glrx3, Urah, Slc25a22, Xab2, Pet100, Thap1, Asah1, Neil3, Zfp866, Nwd1, Lsm6, Nudt21, Ogfod1, Gins3, Pkd1l3, Atxn1l, Exosc6, Cdt1, Zfp26, Elof1,
Vps11, Arcn1, ENSMUSG00000111082, Commd4, Fem1b, Gm17749, Rps27l, Gm22145, Cep70, Gm38327, Dbr1, Hyal3, Myd88, Eif1b, D830035M03Rik, Exosc7, Zdhhc3, Slc35a2, Otc, Lonrf3, Elf4, Irak1, Mir718, Mir5132, Abcb7,
Sh3bgrl, Mrpl15, Mettl21a, Speg, Rhbdd1, Nifk, Mgat5, Cyb5r1, Ddx59, 9230116N13Rik, Uhmk1, 4930500M09Rik, Nos1ap, Fcer1g, Sdccag8, Rab32, Fbxo30, ENSMUSG00000097007, Gm16364, Mfsd4b3-ps, Ostm1, Bend3, Gja1, Atp5f1d, Gm16104,
Nfyb, Gm38575, ENSMUSG00000092686, ENSMUSG00000112029, Helb, Osm, Rtn4, Pwwp2a, Skp1, Mrpl22, Iba57, Map2k3, Cox10, ENSMUSG00000087497, Gm12306, Clec10a, Dhx33, Mybbp1a, Timm22, Ift20, Tnfaip1, Rnf135, Dhx40, Gm11496, Zfp652os,
Arhgap23, Odad4, Becn1, Gpatch8, Cd300a, Unc13d, Tnrc6c, Aatk, Mafg, Ywhaq, Gm4419, Rnaseh1, Ifrd1, G2e3, Gm20403, Fbxo33, Lrr1, Gm15995, Trim27, Zkscan8, H2ac13, H2bc13, Serpinb9, Serpinb6a, Gm47711,
Snrnp48, ENSMUSG00000114662, ENSMUSG00000085759, 5033430I15Rik, Gm47417, Zfp874b, Enc1, ENSMUSG00000098836, ENSMUSG00000099323, Mir1904, Ndufs4, Mettl17, ENSMUSG00000090881, Rap2a, Rpl37, Ptger4, Dab2, Gm49312, Atp6v1c1, Med30, ENSMUSG00000116289, Peg13, ENSMUSG00000100880, Mafa, Kifc2,
Rbfox2, Naga, Slc38a1, Anks3, Dnaaf8, Gm25805, Mrtfb, Klhl6, Poglut1, Cip2a, Dynlt1f, Rsph3b, Gm49719, Igf2r, Gm7177, Zfp944, Zfp758, Zfp13, Elob, Ciao3, Rhot2, Mrpl28, Zbtb9, Gm50253, Rab11b,
ENSMUSG00000090952, H2-Eb1, ENSMUSG00000092415, Cenpq, Mmut, Polr1c, Yipf3, Tbc1d5, Ubxn6, Nrtn, Msh6, ENSMUSG00000092124, Slc25a46, Ammecr1l, Gm50397, Tmed7, C330018D20Rik, Arhgef37, Gm50368, Rpl17, Snord58b, Dym, Smad7, Zfp236, ENSMUSG00000089744,
Rttn, Mir6359, Rbm14, Gm21992, Cd274, Zfyve27, Got1, Upf2, Rsu1, Gm13270, Card9, Dolpp1, Eng, Kynu, Fastkd1, Ift70a1, Gm22606, Ctnnd1, D330050G23Rik, Haus2, Lrrc57, Itpripl1, Mavs, Rbm39, 5430405H02Rik,
Zfp335, Zfp335os, Rps21, Mir3091, ENSMUSG00000048106, ENSMUSG00000065361, ENSMUSG00000102505, Ndufb5, Mrpl47, Setd7, Gm30074, Gm37170, Gm10293, Rapgef2, Slc25a44, Muc1, Rps27, Tspan2, Tspan2os, ENSMUSG00000104973, Ddx20, Slc35a3, Gtf2b, ENSMUSG00000105797, ENSMUSG00000082649,
Smu1, Ccdc180, Zfp189, Mrpl50, Cyp2j6, Coa7, Txndc12, Ipo13, Cdc20, Foxj3, Frg2f1, ENSMUSG00000073753, Sesn2, Capzb, ENSMUSG00000088359, Gm43566, Asic3, Ube3c, Nrbp1, Gm9970, Gm43020, N4bp2, Art3, Gm43855, Tmem119,
Usp30, 4930515G01Rik, Gm43274, Zcchc8, Mphosph9, Mtrfr, Sh2b2, Cux1, Serpine1, C130050O18Rik, Amz1, ENSMUSG00000093344, Zfp316, BC030343, Kdelr2, Gm20635, Daglb, Gm15409, Asns, Zc3hc1, Gm42895, Ndufb2, Gm16272, Repin1, Gm44965,
Avl9, ENSMUSG00000088832, Fabp1, Retsat, Elmod3, Abtb1, Gm15612, Mcm2, Txnrd3, Mitf, Csgalnact2, Clec4d, C1s2, Nop2, Gm17088, Wbp11, Sult6b2, Leng9, Zscan22, Chmp2a, 4732471J01Rik, Psmc4, Samd4b, Mir7668, AI987944,
Gm17102, Siglecg, 1700008O03Rik, Nosip, Prrg2, Slc6a21, ENSMUSG00000076036, Idh2, Sema4b, 3110040N11Rik, Gm45016, Bag3, Sec23ip, 5830432E09Rik, Abhd13, 6820431F20Rik, Gm10689, Gm45238, Letm2, ENSMUSG00000043794, Cenpu, Ing2, ENSMUSG00000074357, Atp13a1, Lrrc25,
Trmt1, Wdr83, Wdr83os, Ctcf, Mmp12, Cep57, Zfp266, Fbxl12, Ubl5, Bbs9, Zfp202, Rps25, Trappc4, Atp5mg, Gm47596, Poglut3, ENSMUSG00000095956, Cln6, Gm48855, Plekho2, Rsl24d1, Acy1, ENSMUSG00000111639, Usp27x, Gm14379,
Dynlt3, Firre, Pola1, Taf1, Cxcr3, Rpl36a, ENSMUSG00000077743, Mybl1, Rdh10, Coq10b, ENSMUSG00000103030, Nbeal1, Gm28982, Dnpep, Per2, Ube2t, Cfh, Gm29170, Dhx9, Zbtb37, Gas5, Ly9, Gm5533, Iars2, Gm37785,
Gpatch2, Rps6kc1, Gm37074, Pde7b, L3mbtl3, Traf3ip2, Slc60a2b, ENSMUSG00000097890, Mcm9, Anapc16, Ascc1, Aifm2, Pttg1ip, Cstb, Matk, Bpifc, Eea1, Ppp1r12a, Tspan8, Gm35696, Rnf41, Thoc5, Myo1g, Fignl1, Pus10,
Pex13, Trim41, Hint1, Slc35g3, Dvl2, Eme1, B230217C12Rik, Retreg3, Tubg1, Ddx42, Srsf2, Cbx8, Eif4a3, Hgs, Arl16, ENSMUSG00000077830, Dnmt3aos, Ttc32, Nampt, Gm7008, Mir1938, Max, Erh, Slc39a9, Nrde2,
Gm266, Ighv8-6, H2bc4, H2ac6, Ripk1, Hnrnpa0, Krabd5, 4930525G20Rik, Zfyve16, Tent2, ENSMUSG00000093106, Rpp14, Atxn7, Ppif, Tspan14, Bcl2l2, Gm20521, Ptk2b, Tnfrsf10b, Fndc3a, Dnajc3, ENSMUSG00000114998, ENSMUSG00000115116, ENSMUSG00000088749, Spag1,
Zfp707, ENSMUSG00000116120, Sharpin, ENSMUSG00000005983, Ift38, ENSMUSG00000103481, Ubald1, Tnfrsf17, Gm37419, Tnk2, Kpna1, Arid1b, Traf7, Snord60, Rab26os, Mrps34, Eme2, Decr2, Phf1, Uqcc2, Taf11, Rasal3, Btnl2, Atf6b, Mad2l1bp,
Mllt1, Trip10, Txndc2, ENSMUSG00000097154, Eif2ak2, Kcng3, Gm18832, Gm20939, Rbm22, Csf1r, ENSMUSG00000118101, Sec11c, Chmp1b, Gm50169, Ankrd13d, Gm16538, Znrd2, Gm50387, Mta2, ENSMUSG00000118100, Stx3, Gm50425, Ermp1, ENSMUSG00000092966, Itprip,
4833407H14Rik, Ehmt1, Gm53031, Pmpca, Entr1, Snhg7os, 6530402F18Rik, Cercam, Golga2, Swi5, ENSMUSG00000086904, Phf19, Rbm45, Chrm4, Kif18a, Nop10, Frmd5, Ctnnbl1, Fitm2, ENSMUSG00000053353, Exosc8, Alg5, Gfm1, Rps3a1, Gm37933,
Sf3b4, ENSMUSG00000097204, Lix1l, Zfp697, Slc22a15, Sike1, Gm43011, Larp7, Zgrf1, Lmo4, ENSMUSG00000064960, Rps20, Gm24016, Akirin2, Nol6, Nans, Tex10, Ptbp3, ENSMUSG00000046145, Rnf183, Rgs3, Col27a1, Orc1, Prpf38a, Akirin1,
Gnl2, Gmeb1, Sh3bgrl3, ENSMUSG00000078519, Pla2g2e, Arhgef10l, Plod1, Mtor, Cldn12, Gsap, ENSMUSG00000088514, Nop14, Grk4, Stx18, Gm43183, Rbpj, ENSMUSG00000106978, Tec, Exoc1, Cep135, Scarb2, Enoph1, Idua, Srsf9, Oas1g,
Rpl6, Gm26205, Kntc1, Rsrc2, Vps37b, ENSMUSG00000106261, Tyw1, Tbl2, Polr2j, Arpc1b, Atp5mf, Rnf6, 2210417A02Rik, N4bp2l2, Lrrc61, Mrpl35, Hk2, Dok1, Cyp26b1, Atg7, Fbxl14, Atp6v1e1, Ing4, Gm44597, Tnfrsf1a,
ENSMUSG00000087277, ENSMUSG00000108712, Zfp61, Ggn, Lgi4, Grin2d, Gas2, Gm23042, ENSMUSG00000069196, Zfp710, Rsf1, Uvrag, Knop1, Iqck, Lcmt1, Zfp696, Gm44674, Pnpla6, Cars2, Gm45555, Adam9, Leprotl1, Noazfp, Tbc1d9, ENSMUSG00000074228,
Rbl2, Rpgrip1l, Fto, Phaf1, Hsd11b2, Edc4, Utp4, Chtf8, Derpc, Psmd7, Adat1, Hsdl1, Dnaaf1, A330074K22Rik, Fbxo31, Tsnax, ENSMUSG00000110498, Gm48796, Gm47198, Oaz2, Gm44503, Dnaaf4, ENSMUSG00000087052, ENSMUSG00000111666, Uba5,
Acad11, Higd1a, ENSMUSG00000111079, ENSMUSG00000015290, Ikbkg, Cysltr1, ENSMUSG00000102231, Eif5b, Txndc9, Poglut2, Osgepl1, Zfp142, Bcs1l, Sp140, Tmem185b, Gm27184, Ipo9, Rnf2, Gm36975, Gm26224, Nme7, Blzf1, Pou2f1, Sh2d1b1, Arhgap30,
Opn3, Chml, Srp9, Zc3h12d, Gm26564, Ccdc138, Dnajb12, Slc25a16, ENSMUSG00000088674, Ctnna3, Hcfc2, Nr2c1, Gm29585, Dnajc14, Patz1, Zmiz2, Snhg15, Cnrip1, Canx, Mapk7, Pld2, ENSMUSG00000072768, 4930544D05Rik, Inpp5k, Nf1,
ENSMUSG00000083161, Slfnlnc, Aatf, Brip1, Brip1os, Abcc3, Lrrc59, Atxn7l3, Ccdc47, Tmem94, Unk, Rnf157, Snhg16, Mfsd11, Gm11729, Qtgal, Atad2b, Scin, Pcnx4, Rab15, Pals1, Itpk1, Lyset, Moap1, Serpina3h,
ENSMUSG00000106325, Klf6, Gpr141, ENSMUSG00000104997, Gm47065, Gm47150, ENSMUSG00000114732, Slc35b3, ENSMUSG00000096932, Qng1, Gm47918, Fbp2, Trip13, Brd9, Adgrv1, Lhfpl2, Wdr41, Naip2, Gm19108, Gm41071, Top2b, Ap3m1, Adk, ENSMUSG00000104183, Gm49616,
Tmem260, Arhgef40, Homez, Parp4, Dpysl2, Gm5464, Gm49001, Kbtbd6, ENSMUSG00000115840, Mtbp, Mrpl13, Fam91a1, Top1mt, Maf1, Rac2, Gga1, Mrtfa, Csrnp2, Prr13, Mgrn1, Dnm1l, Snap29, Pi4ka, ENSMUSG00000116581, ENSMUSG00000116946,
Sec22a, Parp14, Arhgap31, Alcam, ENSMUSG00000097139, Ezr, ENSMUSG00000116644, Chd1, Zfp160, Pkd1, Gm49801, Tmem217, Lst1, Kat2b, Cdc42ep3, Gm17315, Mib1, Ctnna1, Arsi, Fech, Nars1, Gm50228, Seh1l, Gm26910, Gm30889,
Ppp6r3, Mir6985, Ovol1, ENSMUSG00000117861, Pola2, Znhit2, Rps6ka4, Wdr74, Insl6, Exoc6, Aldh18a1, Gm27042, Scd4, Slf2, Sfxn3, Btrc, ENSMUSG00000114673, Gsto2, Pdzd8, Rab11fip2, ENSMUSG00000091378, Eif3a, Dnlz, ENSMUSG00000086779, Nr4a2,
ENSMUSG00000109667, Phospho2, Gpr155, ENSMUSG00000087176, Arfgap2, Gm13905, Ubox5, Fastkd5, Psmf1, Pdrg1, Gm11476, Nelfcd, Mir466q, Eif5a2, 1700112D23Rik, 6430590A07Rik, Jade1, ENSMUSG00000104166, ENSMUSG00000106553, Gm16000, ENSMUSG00000103261, Cct3, Tsacc, Mtx1, S100a8,
Hmgb1-ps5, ENSMUSG00000093507, Rbm8a, 6330549D23Rik, Gm22581, Gm42783, Rnf115, Polr3c, Man1a2, Gstm4, Rap1gds1, Gm43445, ENSMUSG00000083186, Ccnc, Aptx, Dctn3, Cd72, Trmo, ENSMUSG00000086267, Slc44a1, Tesk2, Inpp5b, Lsm10, Mnmip1, 5730409E04Rik,
Gm23845, Mtfr1l, Zfp46, ENSMUSG00000066178, Mthfr, Phf13, Abcb1a, Bloc1s4, Gm43701, Gm43499, Gm42802, 2010109A12Rik, Ccni, Gm25721, Pgam5, P2rx4, Gm37415, Ywhag, Ppp1r35, Zkscan1, Sdk1, Wipi2, Gm15708, D5Ertd605e, Hilpda,
Stmp1, Gm44417, ENSMUSG00000107558, Jagn1, Mrps35, Selenow, Gm44698, Apoc2, Shkbp1, Fcgrt, Saal1, Gm45628, Prmt3, Tm2d3, Gm44704, Neu3, ENSMUSG00000110239, Lyve1, Cdipt, Cdiptos, ENSMUSG00000108760, Tnfrsf26, E230032D23Rik, Cdc16, Adam3,
Tm2d2, Tusc3, Ints10, Ciapin1, Coq9, Usb1, Zfp319, Bcar1, Map1lc3b, Egln1, Ei24, Siae, Spa17, Bcl9l, Rab39a, Clpx, Zfp609, Filip1, Rbm15b, Smarcc1, Rpl14, Plp2, Mid1ip1, Ddx3x, Upf3b,
Bcorl1, Msn, Gm14848, Rrs1, Gm38342, Cnnm3, ENSMUSG00000099576, Wdr12, Klf7, Glb1l, Stk16, Chpf, Tmem198, Thap4, Atg4b, Dsel, Mir199a-2, Dnm3os, Gm37030, Sash1, ENSMUSG00000112146, Adgb, Shprh, Gm46188, Calhm6,
Gm47580, Nus1, Egr2, Mrpl54, Tcp11l2, Usp15, ENSMUSG00000099088, Gm4129, Lrig3, Gm23241, Mpg, Slu7, Tbc1d9b, Vdac1, Eif4a1, Gm12311, Tsr1, Gm10392, Ccl4, Myo19, Pigw, Phb1, Arl5c, Tmub2, Snord104,
Gm22711, ENSMUSG00000105884, Prkar1a, Rhbdf2, Snord1c, Rnf213, Rdh14, Gm25821, Gm16267, Klhdc2, Ptpn21, Yy1, Gm34220, Pacs2, Gm18340, Gm5034, Gm22330, Gm17083, ENSMUSG00000114681, Lman2, Grk6, Slc12a7, Slf1, 2210408I21Rik, Arsb,
Srek1, Ppwd1, Cenpk, Itga1, Ptger2, Gm49364, Gm49004, Kctd9, Cdca2, Sorbs3, Lpar6, Pcca, ENSMUSG00000115249, ENSMUSG00000115009, Ago2, C030006K11Rik, Zfp7, Gm49527, Nup50, Larp4, Pou6f1, Eef2kmt, Yeats2, Bcl6, Wdr5b,
Atg3, Slc35a5, Cldnd1, Nsun3, Rsph3a, Gm1604a, Zfp54, Mapk14, Tmem217b, Tbc1d22b, Gm28052, Adamts10, Pfdn6, Wdr46, ENSMUSG00000092556, Srf, Dpp9, Gpr108, A930002H24Rik, ENSMUSG00000117069, Thada, Mtpap, Svil, Rmp24, Cystm1,
Tcerg1, Mrpl21, Ighmbp2, Pitpnm1, Dpp3, Efemp2, Vps13a, ENSMUSG00000046388, Gm52981, Fgfbp3, Entpd7, Arl3, Sfxn2, Gm50440, Zfp950, ENSMUSG00000086340, Mir7655, Gm13448, Rif1, Gca, Cers6, Ift70a2, ENSMUSG00000083691, Sppl2a, Zfp661,
ENSMUSG00000093203, ENSMUSG00000085709, Ndufaf5, Esf1, Naa20, Zfp1001, ENSMUSG00000092849, Nfatc2, Pfdn4, Gm16796, Tpd52, Mnd1, ENSMUSG00000074344, Elovl6, Gm35986, Usp33, Lrrc40, Gm43362, Aco1, Mexis, Alad, Orm1, Megf9, 0610043K17Rik, Pars2,
Rad54l, C530005A16Rik, Dph2, Tmem234, Eif3i, Laptm5, Wdtc1, Ifnlr1, Plekhm2, Gm13090, Wdr46-ps, Dmtf1, Tyms, Emilin1, Ctbp1, Ncapg, 1600023N17Rik, Sepsecs, Cxcl9, Antxr2, Gm42759, Pcgf3, Ppp1cc, Scarb1, Epo,
Ap5z1, Tecpr1, Gm43267, Vps50, Capza2, Mkln1, Mkln1os, Gimap5, Hoxa4, Vopp1, Loxl3, Mthfd2, Nagk, ENSMUSG00000097693, 1810044D09Rik, Vgll4, Slc25a18, Lockd, Kras, Zfp628, Prkd2, Eml2, Zfp60, Zfp146, Gm5113,
Psenen, U2af1l4, Gm49396, Haus5, Gm21982, ENSMUSG00000108333, Zfp141, Akt1s1, Scaf1, Lrrc28, Gm44860, Gm45185, Gm34821, ENSMUSG00000110301, Numa1, Trim68, Trim30c, Zfp143, Far1, Gdpd3, Mylpf, Tbc1d10b, Orai3, Stk32c, Gm45785,
Cd151, Tubgcp3, 4931415C17Rik, Nek3, Nat2, ENSMUSG00000111594, Mau2, Map1s, Klf2, Calr3, 1700030K09Rik, Dnajb1, Tent4b, ENSMUSG00000109669, Cnot1, ENSMUSG00000104168, St3gal2, ENSMUSG00000110592, Mthfsd, Zfpm1, Mre11a, Ankrd49, Fbxl12os, Gm48069, Ddx25,
Adpgk, Tipin, Lactb, Rfx7, Spsb4, Mon1a, Limd1, Rbm3, Rbm3os, Uba1, Uxt, A230072C01Rik, Zbtb33, Tmem185a, Hcfc1, Slc10a3, Las1l, Rtl5, Mir421, Mir374b, Mir374c, Bclaf3, Ddx3y, Arfgef1, Lactb2,
Imp4, Vma22, Ptpn18, ENSMUSG00000101223, Stat1, Fastkd2, Mdh1b, Pid1, Glrp1, Mapkapk2, ENSMUSG00000077846, ENSMUSG00000104509, Dennd1b, Zbtb41, Tnfsf18, Gm37638, Scyl3, Uck2, ENSMUSG00000102909, Tmco1, Atf6, Dusp23, Disp1, Spata17, Tab2,
Reps1, Gm48563, Rps2-ps3, ENSMUSG00000045391, Gm46234, Itgb2, Gamt, BC025920, Gm48851, Cnot2, Gm31593, Rxylt1, Sf3a1, Ccdc157, Urgcp, Ykt6, Clint1, Rasd1, Srebf1, Drg2, Zswim7, Ttc19, Pigl, Gm12309, Mir1934,
Tnfsfm13, Tnfsf12, Acadvl, Asgr2, Spag7, Rabep1, P2rx5, Sgsm2, Ovca2, Wdr81, Pigs, AU040972, Appbp2os, Thra, Caskin2, Wdr45b, ENSMUSG00000057160, 9130015A21Rik, Arf6, ENSMUSG00000052673, Gphn, Plekhh1, Fam161b, Coq6, Mlh3,
ENSMUSG00000091942, Cpsf2, Gm25203, Papola, Tex22, Akr1e1, ENSMUSG00000094772, Cdkal1, ENSMUSG00000100760, Kif13a, Card19, Ddx46, Zfp273, Pdcd6, ENSMUSG00000114055, Smn1, Kif2a, Nnt, ENSMUSG00000116207, Zbtb35, Ube2e1, Usp54, Cnih1, Gm48933, Tep1,
Gm26782, Rnase6, ENSMUSG00000105501, Ripk3, Phf11b, Polr3d, Mir320, ENSMUSG00000089733, 4930432J09Rik, Gm31072, 1700100I10Rik, Mir6391, Tars1, Otulin, St3gal1, Gpaa1, Lrrc14, Recql4, Atf4, Zc3h7b, Tef, Trabd, 1810021B22Rik, Hdac10, Scaf11,
Slc38a2, Tuba1a, Gm49450, Lima1, Nr4a1, Glyr1, Ubn1, Nubp1, Ccdc14, Gm49704, Scaf4, A930006K02Rik, Gm49625, Tagap1, Prkn, Pacrg, Zfp945, ENSMUSG00000117488, Gm17382, Pram1, H2-Eb2, ENSMUSG00000096022, Abcf1, ENSMUSG00000092368, Trim39,
Dazl, Zfp119b, Fbxl17, Vapa, Ralbp1, ENSMUSG00000117335, Emilin2, Lclat1, Yipf4, Ttc27, Gm1976, ENSMUSG00000117359, Galnt1, Tpgs2, AW554918, Smim3, Pstpip2, Gm50209, Unc93b1, ENSMUSG00000117966, Gm50151, Fermt3, Tmem179b, Ttc9c, Hnrnpul2,
Gm45116, Carnmt1, 9130016M20Rik, Mrpl43, Twnk, Neurl1a, Sfxn4, 4921504E06Rik, Dph7, Snapc4, Gpr107, D330023K18Rik, Dpm2, Arhgap15, Cfap210, Ift70b, Calcrl, ENSMUSG00000087018, Rasgrp1, Fsip1, Srp14, Itpka, Mrps26, 4930473A02Rik, ENSMUSG00000081243,
Mmp24os1, Nfs1, Romo1, Myef2l, Ankrd50, ENSMUSG00000103843, Fhdc1, Gm43714, Gba1, Ctsk, Rprd2, H2ac18, Gm20634, Chd1l, Wars2, Ttf2, Trim33, Ptbp2, Tlcd4, Manba, Wls, Nsmaf, Ccin, Hdhd3, Bnc2,
Lrp8, Czib, Kti12, Osbpl9, Foxo6, Zmpste24, ENSMUSG00000087307, Tmem35b, Smim12, Clcn6, ENSMUSG00000082140, Mib2, 9430015G10Rik, Plekhn1, Sri, Paxip1, Gm42450, Poln, Haus3, Gm43457, Zbtb49, Lyar, Rell1, Gm43795, Nipal1,
ENSMUSG00000045238, ENSMUSG00000105826, Zfp644, Gm28039, Gm57857, Diablo, Abcb9, Cct6a, Rcc1l, B230377A18Rik, Zkscan14, Usp12, 8030453O22Rik, Rny1, Vamp8, Gmcl1, Gm44198, Eefsec, ENSMUSG00000107561, Gm44065, Brpf1, Wnk1, Slc2a3, Clec4n, Ccnd2,
Crebl2, Gm15706, ENSMUSG00000085039, Sbk3, Fiz1, Zfp606, Dhx34, Ccdc9, Mir330, Gemin7, Tomm40, Nectin2, Coq8b, Sertad3, Fam98c, ENSMUSG00000099098, Zfp420, ENSMUSG00000063623, Gm26920, Zfp566, ENSMUSG00000108783, Ctu1, Mir707, Tubgcp5, ENSMUSG00000073867,
AI467606, Itgam, ENSMUSG00000108596, Lrrc27, Adam8, Ankrd10, Mir7238, Atp7b, Alg11, Fgf20, Micu3, Mir7666, Slc7a2, Trappc11, Rwdd4a, ENSMUSG00000045746, Sugp1, Homer3, Hmox1, Ddx39a, Kifc3, Tradd, Fbxl8, Glg1, Vps9d1,
Exoc8, Swsap1, ENSMUSG00000097205, Sidt2, Cul5, Gm16124, Fam219b, ENSMUSG00000097445, Gm47271, Bbs4, Paqr5, Pias1, Ice2, 4930509E16Rik, Tmod3, 9430037G07Rik, Rasa2, Dalrd3, Mlh1, Epm2aip1, Fbxl2, Acvr2b, Stag2, ENSMUSG00000087365, Rbmx,
Bcap31, Abcd1, Emd, Snx12, Pbdc1, Cstf2, Armcx6, Apex2, ENSMUSG00000097797, Cspp1, Gm38319, Lmbrd1, ENSMUSG00000100280, Arhgef4, Smim39, Tsga10, Rnf149, ENSMUSG00000041878, Ormdl1, Pms1, Gm28778, Gm36955, Sgo2a, Gm28411, Cyp20a1,
Tmbim1, Mff, ENSMUSG00000097564, Trip12, Rnpepl1, 5033417F24Rik, Hdlbp, Gm53038, Zcchc2, R3hdm1, Eif2d, Mdm4, Gm29257, Swt1, Trmt1l, Vamp4, Rcsd1, Cfap126, Cd48, ENSMUSG00000103083, Drc8, Wdr26, Batf3, Pcmt1, Ust,
Ifngr1, E030030I06Rik, Wasf1, Cdc40, Cd24a, Prep, ENSMUSG00000112332, Herc4, Sirt1, 1110002J07Rik, Gm26576, Icosl, Gnptab, Mirlet7i, Atp23, Mettl1, ENSMUSG00000098057, ENSMUSG00000040195, Nabp2, Pa2g4, Gm11944, Gm22123, Tns3, Eldr, Il12b,
Med7, Sap30l, 2010001A14Rik, Sh3bp5l, Ncor1, ENSMUSG00000087058, Pik3r6, Mgl2, Prpf8, Scarf1, Blmh, ENSMUSG00000085941, ENSMUSG00000084969, Mir193a, Lig3, Gm11423, Znhit3, Usp32, Appbp2, ENSMUSG00000098925, ENSMUSG00000105115, Mmd, Snf8, Snora21, Rpl23,
Erbb2, Cog1, 1700092K14Rik, Dnai2, Sumo2, Cant1, ENSMUSG00000043993, Mir6935, Actg1, Kidins220, ENSMUSG00000113774, Heatr5a, Trappc6b, Nin, Gm47556, Gm48226, Aldh6a1, Lin52, Jdp2, Efcab11, Mir3069, Ighv8-13, ENSMUSG00000106599, Gm47507, Gpr137b,
C230035I16Rik, ENSMUSG00000104750, Rab24, Zfp455, ENSMUSG00000077337, ENSMUSG00000113631, Plk2, Ccno, Flnb, Psmd6, Ndst2, Gm49252, Samd4, Haus4, Eef1akmt1, 1700039M10Rik, Cysltr2, Tsc22d1, Commd6, Mir5130, Kctd12, Ubac2, ENSMUSG00000087221, Rictor, Nadk2,
Amacr, Cct5, Atpsckmt, Slc25a32, Dcaf13, ENSMUSG00000115230, Klhl38, ENSMUSG00000097493, Grina, Mir6953, Hgh1, Hsf1, Bop1, Slc33a2, Zfp647, Gm22107, Gm36738, Ddx17, Trmu, Gm49548, Creld2, Alg12, Ncaph2, Lmf2, Letmd1,
ENSMUSG00000097827, ENSMUSG00000085048, Alg1, Fam131a, Fam43a, Iqcb1, Gm20942, Gm49626, Cbr3, Lca5l, Prdm15, Zfp760, Tedc2, Capn15, ENSMUSG00000002250, Ephx3, Gm26693, Hnrnpm, H2-DMb1, Polr1has, Polr1h, Or5v1b, Mrps18a, Lrrc73, Chaf1a,
Ndufa11, Vmac, Ankrd12, Myl12b, Gm31645, Crim1, Atl2, Garem1, Dele1, 1700086O06Rik, Gm15336, Nr3c1, Rbm27, Gm4013, ENSMUSG00000114210, 1810055G02Rik, Gm36608, Cdc42ep2, Bscl2, Tmem216, Ddb1, Tkfc, ENSMUSG00000101264, Hells, Entpd1,
ENSMUSG00000100417, Pdcd11, Atp5mk, Dclre1a, Nhlrc2, Dennd10, Gm23691, ENSMUSG00000102329, Gm37975, Entpd2, Gm13563, Notch1, Zdhhc12, Gsn, ENSMUSG00000086603, Cobll1, ENSMUSG00000086881, Trim44, Arl14ep, Zfp770, Tmem87a, Ganc, Slc24a5, Flrt3, Kif16b,
Kat14, Pet117, Commd7, Procr, Tox2, Dnttip1, Wfdc3, Gm43672, Zmat3, ENSMUSG00000087902, Fcrl2, Psmb4, Gm43075, Gm43331, Lamtor5, Gm12500, Sars1, Prmt6, Spata1, Gng5, Ubxn2b, Dpy19l4, Wwp1, Tzmp1, Ube2r2,
Whrn, Snapc3, Haus6, Cmpk1, Tmem69, Ndufs5, S100pbp, ENSMUSG00000070717, Dnajc11, Slc35e2, Fam133b, Gm43017, Gm42660, Fgl2, Rint1, Mpv17, Nelfa, Trmt44, ENSMUSG00000106282, Hnrnpdl, Atp5me, ENSMUSG00000118523, Gm17122, Gcn1, Bicdl1,
Oas1a, Rfc2, Tmem120a, Dtx2, Vgf, Foxk1, Alox5ap, Tmem168, Cav2, Ing3, Pals2, Vamp5, Mat2a, Particl, Gm44036, Mkrn2, Phc1, Eno2, Ferry3, Gabarapl1, Itpr2, Gm44878, Zfp954, Gm44697, Zfp110,
Ppp5c, ENSMUSG00000086533, Irf2bp1, Gm16174, Fbl, ENSMUSG00000109015, Rps16, ENSMUSG00000077711, Zfp74, Zfp975, Gm32633, Mtmr10, Gm45212, Cib1, Gdpgp1, Gm15413, Gm44633, ENSMUSG00000053360, Ppme1, C2cd3, Relt, Xntrpc, Rnf121, Xndc1, Nup98,
Trim30a, Lat, Phkg2, Gm28198, Armc5, ENSMUSG00000081951, Erich1, ENSMUSG00000074461, Xkr5, Lsm1, Bag4, Erlin2, Snx25, Zfp963, Mpv17l2, Rpl18a, Colgalt1, ENSMUSG00000109587, Rnaseh2a, Aktip, Polr2c, Cfap20, 4930513N10Rik, Got2, Atp6v0d1,
Wwp2, Ddx19a, Wwox, Atmin, Taf1c, Klhl36, Bkgd, Ecsit, Nlrx1, Mir7086, Cadm1, ENSMUSG00000097111, Rplp1, Sltm, C920006O11Rik, Rwdd2a, Manf, ENSMUSG00000090207, Gdi1, G6pdx, Gab3, Tab3, Rbbp7, Msl3, Gm29520,
ENSMUSG00000084817, Gm37242, Mfsd6, Rnf25, Stk36, ENSMUSG00000104497, 9930111H07Rik, Sh3bp4, Serpinb8, Zranb3, Dyrk3, Timm17a, Uchl5, Ro60, ENSMUSG00000103238, Ier5, ENSMUSG00000089838, ENSMUSG00000104520, Mthfd1l, Adat2, Pex3, ENSMUSG00000046463, Sesn1, Vps26a, Ddx50,
Ube2d1, Cfap410, Agpat3, Kiss1r, R3hdm4, Dazap1, Mob3a, Izumo4, Uqcc6, Gm48521, Gm34574, Gm19233, ENSMUSG00000112716, Dtx3, F420014N23Rik, Xbp1, Tbrg4, Spred2, Commd1, Commd1b, Xpo1, Ccdc88a, Hnrnpab, ENSMUSG00000086039, Atox1,
Lrrc75a, Mmgt2, Trim16, Mink1, Nlrp1a, Nlrp1c-ps, Ncbp3, Srr, Smg6, Ssh2, Ankrd13b, Lyrm9, Utp6, Dusp14, Ppp1r9b, Osbpl7, Gm11574, Atp6v0a1, Fdxr, Tsen54, Smim5, Gm34418, Faap100, Ppp2r3c, Fancm,
Gm47870, Sos2, S2bpcox16, Synj2bp, Gm17191, ENSMUSG00000091947, Zfp410, Gm47484, Abcd4, Pgf, Irf2bpl, Tdp1, Lgmn, Gm26912, Ighv1-58, Tasor2, Gm47813, Prss16, H1f2, ENSMUSG00000113216, Slc35d2, ENSMUSG00000089827, Dhfr, Mtx3, Naip1,
Tcstv4, Anxa7, Hesx1, ENSMUSG00000086124, Tlr11, Or4e2, Itm2b, Dgkh, Dscc1, Lratd2, Ly6i, Tst, Mpst, Lgals1, Sack1f, Rrp7a, ENSMUSG00000116338, Ttll1, Bik, Nckap5l, Myg1, Coro7, Txndc11, Spidr, Cd47,
Crybg3, Mis18a, ENSMUSG00000085337, Hlcs, Brwd1, ENSMUSG00000117289, Zfp995, Abca3, Antkmt, Axin1, Tcp11, Gm50238, ENSMUSG00000117171, Ppil1, Gm50068, Zfp871, ENSMUSG00000091968, Gm20454, Gm49947, Rftn1, Rpl36, Dreh, ENSMUSG00000117648, Cebpzos, Rmdn2,
ENSMUSG00000117375, Kif5b, Epc1, Osbpl1a, Fhod3, ENSMUSG00000054745, Fem1c, Elac1, ENSMUSG00000117718, Slc25a45, Syvn1, Stx5a, ENSMUSG00000118047, Cuedc2, Pter, Stam, Stamos, Med22, Rpl7a, Gm23969, AA645442, Fnbp1, Rab14, Glt6d2, Ptgs1,
Rc3h2, Map3k20, ENSMUSG00000086546, Aplnr, Elp4, Immp1l, Rtf1, Ccndbp1, Pdia3, Catsper2, ENSMUSG00000085797, AI847159, Rnf24, Tasp1, Dtd1, Id1, Cdk5rap1, Cbfa2t2, Uqcc1, Ergic3, 6430550D23Rik, Gm14173, ENSMUSG00000076230, Slpi, Zswim1,
Hps3, Gm20402, Ssr3, Flad1, S100a13, S100a1, Anp32e, Gstm2, Gm43746, ENSMUSG00000057359, Mir760, ENSMUSG00000105057, Ank2, Plekhf2, Pip4p2, Coq3, ENSMUSG00000087049, Stoml2, ENSMUSG00000087142, Fbxo10, Nipsnap3b, Akna, Cdkn2b, Cyb5rl, Mrpl37,
Nsun4, Akr1a1, P3h1, Ppt1, Zmym4, Zscan20, Tlr12, Phc2, Yars1, Ccdc28b, Pum1, Aunip, Micos10, 4930515B02Rik, Ddi2, Ctrc, Cenps, C1qtnf12, Gm43215, Gm15650, Gm43177, Smim14, Gm43552, ENSMUSG00000107195, Atp8a1,
Gm5108, Fip1l1, Tmem165, Cxcl3, ENSMUSG00000072769, Myo1h, Arl6ip4, Bri3bp, Septin14, Nupr2, ENSMUSG00000072573, Arpc1a, Pan3, ENSMUSG00000087647, Gm42791, 5930430L01Rik, Samtor, Gm13852, Akr1b10, Lancl2, Ggcx, Dctn1, Gm44292, Gm44418, Sinhcaf,
Pirb, Nop53, ENSMUSG00000093249, Lncob1, Gm4598, Rab4b, Capns1, Gpi1, Siglecf, Dhdh, Gm45564, Sergef, Mphosph10, Mcee, Pex11a, Wdr93, Rps17, Plekhb1, Trim34a, Hpx, Gm22504, Mical2, Copb1, Coq7, Cog7,
Gm44987, Taok2, Sephs2, Rnh1, 4833411C07Rik, Rab20, Slc25a15, 1810012K16Rik, Gm35021, Gm15634, Nr2f6, Gab1, Gm26887, Man2b1, Cnep1r1, Cyb5b, Gm37497, Gm26759, Ccdc159, Tmem205, Rp9, Kmt2a, Ube4a, Cep164, Sik2,
Spg21, Myo5a, Sh3bgrl2, Bckdhb, Gm36278, Armc8, Pik3r4, Tex264, Gnai2, Apeh, Gm26797, Maoa, Fundc1, ENSMUSG00000082855, Zfp280c, Htatsf1, Mbtps2, Gm15232, Gm26805, Cnot11, Gm37863, Kctd18, ENSMUSG00000089822, Orc2, Gm15834,
Agfg1, Gm15372, ENSMUSG00000101662, Gm7160, ENSMUSG00000100247, Gm37510, Gm28857, ENSMUSG00000096712, Aspm, Gm37731, Sele, Aldh9a1, ENSMUSG00000053925, Ufc1, Exo1, Ints7, Dtl, A130010J15Rik, Dcph1, Pex7, Trmt11, Cdk1, Gm48148, Chchd10, Polrmt,
Adamtsl5, Dapk3, ENSMUSG00000053603, Nopchap1, Btg1, Poc1b, Atxn7l3b, ENSMUSG00000097185, Gck, Tmem17, Cct4, Ahsa2, 1700030C12Rik, Gm47279, Hbq1a, Flt4, Trappc2b, Uqcrq, 2810021J22Rik, Usp43, ENSMUSG00000055134, Camta2, Pimreg, ENSMUSG00000085088, Git1,
Psmd11, Rad51d, Ap2b1, ENSMUSG00000084666, Mrpl27, Coasy, Nherf1, ENSMUSG00000053613, Slc16a3, Cenpo, Gm47552, Dpf3, Dcaf4, Gm46369, Sel1l, Gm47196, Gm48381, Mark3, 2810029C07Rik, Nudt14, ENSMUSG00000094075, Psma2, Mrpl32, H2bc8, H2ac8,
ENSMUSG00000104771, 4930447K03Rik, Gm48569, Gm48325, Rnf144b, Arrdc3, Zcchc9, Poc5, Pik3r1, Cep15, Gm49355, ENSMUSG00000099966, ENSMUSG00000095087, Zswim8, Klhl33, Cmtm5, ENSMUSG00000072492, Dcaf11, ENSMUSG00000053588, Mcpt2, Micu2, ENSMUSG00000097303, Nuggc, Bin3, Cln5,
Ednrb, Ebag9, Trib1, ENSMUSG00000099958, ENSMUSG00000116380, 1110038F14Rik, Gm17597, ENSMUSG00000115925, Spmip11, Pam16, 4930562C15Rik, ENSMUSG00000022639, Dynlt1b, Acat3, Acat2, Ppp2r1a, Gm49761, Mlst8, Hagh, Wdr24, Myo1f, Gpsm3, D17H6S53E, Gm20522, Runx2,
Cdc5l, B230354K17Rik, F630040K05Rik, Rrp36, Treml2, Pot1b, Qpct, Epas1, Lama3, Polr2d, Gm26533, Spata24, Gm50318, Wdr55, Mbd1, Kmt5b, Drap1, AI837181, Malat1, Dpf2, Gm42067, Esrra, Nudt22, Trpt1, Ms4a19,
Smc5, Pten, Ifit2, Frat1, Pyroxd2, Gm16299, Spopl, Il36a, Anapc2, Ssna1, Dpp7, Uap1l1, Olfm1, Ddx31, Gtf3c4, Slc2a8, Zeb2os, ENSMUSG00000098367, Marchf7, Fnbp4, Cry2, ENSMUSG00000085110, Gm14086, Smim26, Cst3,
Tbc1d20, E2f1, Cep250, Aar2, Nnat, Slc35h1, Mrgbp, Cp, ENSMUSG00000048916, Schip1, Arl14, Gm3513, Lamtor2, Dpm3, Cks1b, Rps10-ps1, Tars2, Gm5544, Ppm1j, Gm43070, Alg14, Abcd3, Cisd2, Gm42822, Lpar3,
Ints8, Rad54b, Tstd3, ENSMUSG00000083735, Elp1, Abitram, E130308A19Rik, Snx30, Gm24045, Prdx1, Ebna1bp2, Cfap57, Pdik1l, Klhl7, 1700096K18Rik, Slbp, ENSMUSG00000106834, Grpel1, 2210406O10Rik, Gm43184, Stim2, Fryl, Gm42793, Gm22557, Glmn
